Organism: Mus musculus
Source: miEAA, miRTarBase mature

microRNAs (3):
- mmu-miR-181b-5p
- mmu-miR-301b-3p
- mmu-miR-126a-3p

microRNA set: Errfi1
